Organism: Caenorhabditis elegans
Source: Alliance of Genome Resources disease annotations
Evidence codes: IEA electronic annotation

Associated genes (1):
- ints-6 (VWFA domain-containing protein): implicated via orthology, IEA based on INTS6 (Hsa)

Disease: autosomal dominant intellectual developmental disorder 78
An autosomal dominant intellectual developmental disorder that is characterized by neurodevelopmental abnormalities including intellectual disability, language and motor delays, autism spectrum disorder, and epilepsy or seizures and that has material basis in heterozygous mutation in the INTS6 gene on chromosome 13q14.
Identifier: DOID:0081467
Synonyms: INTELLECTUAL DEVELOPMENTAL DISORDER, AUTOSOMAL DOMINANT 78
Parent terms: is a autosomal dominant intellectual developmental disorder
